ACTR8 (Homo sapiens): relations recorded in curated interaction databases

ACTR8 interacts with ACTB (BioGRID) [PMID 33961781]; ACTL6A (IntAct/BioGRID/HPRD) [PMID 16230350, 17721549]; ACTR5 (IntAct/BioGRID/HPRD) [PMID 16230350, 17721549, 18163988, 26496610]; ACTR6 (HPRD) [PMID 16230350]; AMY1A (IntAct/BioGRID) [PMID 26186194, 28514442]; AMY1B (IntAct/BioGRID) [PMID 26186194, 28514442]; AMY1C (IntAct/BioGRID) [PMID 26186194, 28514442]; APEX1 (BioGRID) [PMID 28986522]; BAG6 (IntAct/BioGRID) [PMID 26496610]; BCL7A (IntAct/BioGRID) [PMID 28514442, 33961781]; BCL7C (IntAct/BioGRID) [PMID 28514442]; BMPR2 (HPRD) [PMID 15188402]; BRD2 (BioGRID) [PMID 31753913]; BRD3 (BioGRID) [PMID 30554943, 31753913]; BRD8 (HPRD) [PMID 16230350]; CCT8L2 (BioGRID) [PMID 33961781]; DCAF10 (IntAct/BioGRID) [PMID 26186194, 28514442, 33961781]; DMAP1 (HPRD) [PMID 16230350]; DNAI2 (BioGRID) [PMID 33961781]; EEF1AKMT3 (BioGRID) [PMID 33961781]; ELF4 (IntAct/BioGRID) [PMID 35140242]; EP400 (HPRD) [PMID 16230350]; EPC1 (HPRD) [PMID 16230350]; ESR2 (BioGRID) [PMID 29509190]; GTF2I (BioGRID) [PMID 24981860].
ACTR8 interacts with H2AC4 (BioGRID) [PMID 27248496]; H2AC8 (BioGRID) [PMID 27248496]; H4C1 (BioGRID) [PMID 27248496, 30804502]; H4C11 (BioGRID) [PMID 27248496, 30804502]; H4C12 (BioGRID) [PMID 27248496, 30804502]; H4C13 (BioGRID) [PMID 27248496, 30804502]; H4C14 (BioGRID) [PMID 27248496, 30804502]; H4C15 (BioGRID) [PMID 27248496, 30804502]; H4C16 (BioGRID) [PMID 27248496, 30804502]; H4C2 (BioGRID) [PMID 27248496, 30804502]; H4C3 (BioGRID) [PMID 27248496, 30804502]; H4C4 (BioGRID) [PMID 27248496, 30804502]; H4C5 (BioGRID) [PMID 27248496, 30804502]; H4C6 (BioGRID) [PMID 27248496, 30804502]; H4C8 (BioGRID) [PMID 27248496, 30804502]; H4C9 (BioGRID) [PMID 27248496, 30804502]; HNRNPCL2 (BioGRID) [PMID 33961781]; HUNK (IntAct) [PMID 35914814]; ING3 (HPRD) [PMID 16230350]; INO80 (IntAct/BioGRID) [PMID 16230350, 17721549, 21303910, 22939629, 24981860, 29759113 and 2 more]; INO80B (IntAct/BioGRID/HPRD) [PMID 16230350, 17721549, 18922472, 28561026]; INO80C (IntAct/BioGRID/HPRD) [PMID 16230350, 17721549, 33961781]; INO80D (IntAct/BioGRID/HPRD) [PMID 16230350, 17721549, 24981860]; INO80E (IntAct/BioGRID/HPRD) [PMID 16230350, 17721549, 18922472, 21303910, 24981860, 33961781]; KAT5 (HPRD) [PMID 16230350].
ACTR8 interacts with KLF8 (IntAct/BioGRID) [PMID 35140242]; LGI1 (BioGRID) [PMID 33961781]; MCRS1 (IntAct/BioGRID/HPRD) [PMID 16230350, 17721549, 24981860]; MEAF6 (HPRD) [PMID 16230350]; MORF4L1 (HPRD) [PMID 16230350]; MORF4L2 (HPRD) [PMID 16230350]; MRGBP (HPRD) [PMID 16230350]; NFRKB (IntAct/BioGRID/HPRD) [PMID 16230350, 17721549, 24981860, 26344197]; NPAS1 (BioGRID) [PMID 33961781]; NT5C (BioGRID) [PMID 33961781]; PAX6 (IntAct/BioGRID) [PMID 35140242]; PLEKHA4 (BioGRID) [PMID 31091453]; PRC1 (BioGRID) [PMID 31586073]; QKI (BioGRID) [PMID 33961781]; RAD51 (BioGRID) [PMID 29759113]; RAMP2 (HPRD) [PMID 16230350]; RUVBL1 (IntAct/BioGRID/HPRD) [PMID 16230350, 17721549, 28514442, 33961781]; RUVBL2 (IntAct/BioGRID/HPRD) [PMID 16230350, 17643375, 17721549, 28514442, 33961781, 35271311]; SENP3 (BioGRID) [PMID 33961781]; SGTB (IntAct/BioGRID) [PMID 26496610]; SRCAP (HPRD) [PMID 16230350]; TFPT (IntAct/BioGRID) [PMID 16230350, 17721549, 24981860, 33961781]; TROAP (HPRD) [PMID 16230350]; TRRAP (HPRD) [PMID 16230350]; UBXN6 (BioGRID) [PMID 33961781].
ACTR8 interacts with UCHL5 (IntAct/BioGRID) [PMID 17721549, 18922472, 24981860, 26186194, 28514442, 33961781]; VIRMA (BioGRID) [PMID 29507755]; VPS72 (HPRD) [PMID 16230350]; YEATS4 (HPRD) [PMID 16230350]; YY1 (IntAct/BioGRID) [PMID 17721549, 18026119, 22210892, 24981860, 27705803, 35140242 and 1 more]; ZNHIT1 (HPRD) [PMID 16230350].
ACTR8 is in a complex with ACTL6A (IntAct/CORUM) [PMID 14681455, 16230350, 20971067, 21303910, 23979016, 24792115 and 5 more]; ACTR5 (IntAct/CORUM) [PMID 14681455, 16230350, 20971067, 21303910, 23979016, 24792115 and 5 more]; INO80 (IntAct/CORUM) [PMID 14681455, 16230350, 20971067, 21303910, 23979016, 24792115 and 5 more]; INO80B (IntAct/CORUM) [PMID 14681455, 16230350, 20971067, 21303910, 23979016, 24792115 and 5 more]; INO80C (IntAct/CORUM) [PMID 14681455, 16230350, 20971067, 21303910, 23979016, 24792115 and 5 more]; INO80D (IntAct/CORUM) [PMID 14681455, 16230350, 20971067, 21303910, 23979016, 24792115 and 5 more]; INO80E (IntAct/CORUM) [PMID 14681455, 16230350, 20971067, 21303910, 23979016, 24792115 and 5 more]; MCRS1 (IntAct/CORUM) [PMID 14681455, 16230350, 20971067, 21303910, 23979016, 24792115 and 5 more]; NFRKB (IntAct/CORUM) [PMID 14681455, 16230350, 20971067, 21303910, 23979016, 24792115 and 5 more]; RUVBL1 (IntAct/CORUM) [PMID 14681455, 16230350, 20971067, 21303910, 23979016, 24792115 and 5 more]; RUVBL2 (IntAct/CORUM) [PMID 14681455, 16230350, 20971067, 21303910, 23979016, 24792115 and 5 more]; TCF3 (CORUM) [PMID 16230350]; TFPT (IntAct) [PMID 14681455, 20971067, 21303910, 23979016, 24792115, 25016522 and 4 more]; UCHL5 (IntAct) [PMID 14681455, 20971067, 21303910, 23979016, 24792115, 25016522 and 4 more]; YY1 (IntAct) [PMID 14681455, 20971067, 21303910, 23979016, 24792115, 25016522 and 4 more].